# DPF1

Organism: Homo sapiens
Source: Harmonizome dataset Pathway Commons Protein-Protein Interactions
Set type: interacting protein
Association: protein-protein associations from low-throughput or high-throughput protein-protein interaction data
Measurement: association by data aggregation

D4, zinc and double PHD fingers family 1.  (NCBI Entrez Gene Database, 8193)

Genes (10):
SMARCE1 RELA ESRRA CDC37 SMARCA2 NFKB1 RPN1 SMARCC1 SMARCB1 SMARCA4

Link: http://www.ncbi.nlm.nih.gov/gene/8193
